Organism: Homo sapiens
Source: DisGeNET, all sources
Class: Disease or Syndrome

Score 0.3 or more (3):
ALB, HBB, TF

Score below 0.1, mostly text-mined (18):
- CYP1A1 (cytochrome P450 family 1 subfamily A member 1)
- EDNRB (endothelin receptor type B)
- HLA-G (major histocompatibility complex, class I, G)
- IL9 (interleukin 9)
- IL17A (interleukin 17A)
- MT-CO1 (mitochondrially encoded cytochrome c oxidase I)
- MT-CYB (mitochondrially encoded cytochrome b)
- THBS1 (thrombospondin 1)
- TLR4 (toll like receptor 4)
- TNF (tumor necrosis factor)
- CRISP2 (cysteine rich secretory protein 2)
- EPC1 (enhancer of polycomb 1)
- SPZ1 (spermatogenic leucine zipper 1)
- SLCO6A1 (solute carrier organic anion transporter family member 6A1)
- PRSS55 (serine protease 55)
- GSTK1 (glutathione S-transferase kappa 1)
- MIR19B1 (microRNA 19b-1)
- RN7SL263P (RNA, 7SL, cytoplasmic 263, pseudogene)

Disease: Echinococcosis
UMLS: C0013502
